defense response to protozoan
Homo sapiens, miEAA, miRPathDB GO Biological process mature

microRNAs (2):
- hsa-miR-1908-3p
- hsa-miR-1199-3p
